Compounds and their targets, DGIdb
Organism: Homo sapiens
Each line gives the genes, then the name.

MAPK10 (TTD) -> 7-azaindole derivative 4
MAPK10 (TTD) -> 7-azaindole derivative 7
MAPK10 (TTD) -> 7-azaindole derivative 6
MAPK10 (TdgClinicalTrial); MAPK8 (TdgClinicalTrial); MAPK9 (TdgClinicalTrial) -> JNK-401
MAPK10 (inhibitor; ChEMBL) -> BRIMAPITIDE, C-TERMINAL ACID
MAPK10 (inhibitor; ChEMBL, GuideToPharmacology); MAPK9 (inhibitor; ChEMBL, GuideToPharmacology); MAPK8 (inhibitor; ChEMBL, GuideToPharmacology, TTD) -> TANZISERTIB
MAPK10 (inhibitor; GuideToPharmacology) -> JNK INHIBITOR V
MAPK10 (inhibitor; GuideToPharmacology) -> J30-8
MAPK10 (inhibitor; GuideToPharmacology); MAPK8 (inhibitor; GuideToPharmacology) -> JNK INHIBITOR 9L
MAPK10 (inhibitor; GuideToPharmacology); MAPK8 (inhibitor; GuideToPharmacology); MAPK9 (inhibitor; GuideToPharmacology) -> JNK-IN-8
MAPK11 (inhibitor; GuideToPharmacology); MAPK14 (inhibitor; ChEMBL, DTC, GuideToPharmacology, TdgClinicalTrial) -> TALMAPIMOD
MAPK14 (NCI); MS4A1 (antibody, binder; ChEMBL, GuideToPharmacology, PharmGKB, TEND, TTD, TdgClinicalTrial) -> TOSITUMOMAB
MAPK14 (inhibitor; ChEMBL) -> FX-005
MAPK14 (inhibitor; ChEMBL) -> LEO-15520
MAPK14 (inhibitor; ChEMBL) -> SC-80036
MAPK14 (inhibitor; ChEMBL) -> SB-85635
MAPK14 (inhibitor; ChEMBL) -> PG-760564
MAPK14 (inhibitor; ChEMBL) -> AVE-9940
MAPK14 (inhibitor; ChEMBL) -> AMG-548
MAPK14 (inhibitor; ChEMBL) -> AZD-7624
MAPK14 (inhibitor; ChEMBL) -> PS-516895
MAPK14 (inhibitor; ChEMBL) -> SCIO-323
MAPK14 (inhibitor; ChEMBL) -> TA-5493
MAPK14 (inhibitor; ChEMBL) -> GSK-610677
MAPK14 (inhibitor; ChEMBL) -> LY-3007113
MAPK14 (inhibitor; ChEMBL) -> KC-706
MAPK14 (inhibitor; ChEMBL) -> SD-0006
MAPK14 (inhibitor; ChEMBL, DTC) -> RO-3201195
MAPK14 (inhibitor; ChEMBL, GuideToPharmacology) -> ACUMAPIMOD
MAPK14 (inhibitor; ChEMBL, GuideToPharmacology) -> AZD6703
MAPK14 (inhibitor; ChEMBL, GuideToPharmacology); MAPK11 (inhibitor; ChEMBL) -> LOSMAPIMOD
MAPK14 (inhibitor; ChEMBL, GuideToPharmacology, TdgClinicalTrial) -> DILMAPIMOD
MAPK14 (inhibitor; ClearityFoundationClinicalTrial); AHSA1 (TTD) -> RALIMETINIB MESYLATE
MAPK14 (inhibitor; GuideToPharmacology) -> MW150
MAPK14 (inhibitor; GuideToPharmacology) -> NDPPC
MAPK14 (inhibitor; GuideToPharmacology) -> COMPOUND 12 [PMID: 22521646]
MAPK14 (inhibitor; GuideToPharmacology); AHSA1 (TTD) -> AZD7624
MAPK14 (inhibitor; GuideToPharmacology); MAPK13 (inhibitor; GuideToPharmacology) -> MAPK13-IN-1
MAPK14 (inhibitor; GuideToPharmacology); YES1 (DTC) -> SKF-86002
MAPK3 (DTC) -> 1H-PYRROLO[2,3-B]PYRIDINE
